Organism: Homo sapiens
Source: Probes & Drugs

Targets (4):
- VEGFA (vascular endothelial growth factor A): inhibitor
- VEGFB (vascular endothelial growth factor B): inhibitor
- VEGFC (vascular endothelial growth factor C): inhibitor
- VEGFD (vascular endothelial growth factor D): inhibitor

Compound: NM-3
